Relations of Homo sapiens SPEF1 in curated interaction databases, through Pathway Commons

SPEF1 interacts with CFTR (IntAct) [PMID 35156780]; CYSRT1 (IntAct/BioGRID) [PMID 32296183]; HNF4A (BIND) [PMID 14988562]; KLHL12 (IntAct) [PMID 30190310]; KRT40 (IntAct/BioGRID) [PMID 25416956]; KRTAP13-2 (IntAct/BioGRID) [PMID 32296183]; PLEKHF2 (IntAct/BioGRID/HPRD) [PMID 16189514, 32296183]; VPS13B (BioGRID) [PMID 33961781]; WRAP73 (BioGRID) [PMID 33961781]; ZBED1 (IntAct/BioGRID/HPRD) [PMID 16189514, 33961781].